Organism: Homo sapiens
Source: miEAA, NPInter mature

microRNAs (1):
- hsa-miR-186-3p

microRNA set: TADA3
